Gene set: mir620
Organism: Homo sapiens
Source: Harmonizome dataset GeneRIF Biological Term Annotations
Set type: biological term
Association: gene-biological term associations from literature-supported statements describing functions of genes
Measurement: association by literature curation
microRNA 620. microRNAs (miRNAs) are short (20-24 nt) non-coding RNAs that are involved in post-transcriptional regulation of gene expression in multicellular organisms by affecting both the stability and translation of mRNAs. miRNAs are transcribed by RNA polymerase II as part of capped and polyadenylated primary transcripts (pri-miRNAs) that can be either protein-coding or non-coding. The primary transcript is cleaved by the Drosha ribonuclease III enzyme to produce an approximately 70-nt stem-loop precursor miRNA (pre-miRNA), which is further cleaved by the cytoplasmic Dicer ribonuclease to generate the mature miRNA and antisense miRNA star (miRNA*) products. The mature miRNA is incorporated into a RNA-induced silencing complex (RISC), which recognizes target mRNAs through imperfect base pairing with the miRNA and most commonly results in translational inhibition or destabilization of the target mRNA. The RefSeq represents the predicted microRNA stem-loop. [provided by RefSeq, Sep 2009] (NCBI Entrez Gene Database, 693205)

Genes (2):
- MIR620 (microRNA 620)
- GPC5 (glypican 5)
